Disease: ovarian cancer
Species: Danio rerio
Database: Alliance of Genome Resources disease annotations
Description: A female reproductive organ cancer that is located in the ovary.
Identifier: DOID:2394
Synonyms: cancer of ovary; malignant ovarian tumor; malignant tumour of ovary; ovarian cancers; ovary cancer; ovary cancers
Parent terms: is a female reproductive organ cancer; is a endocrine gland cancer; is a Ovarian Neoplasms
Child terms with annotated genes: ovary epithelial cancer (109); ovarian germ cell cancer (1); granulosa cell tumor (22); dysgerminoma (7); hereditary breast ovarian cancer syndrome (4)
Evidence codes: IC inferred by curator; IEA electronic annotation

Associated genes (188):
- abcb4: marker via orthology, IEA based on ABCB1 (Hsa)
- akt1: implicated via orthology, IEA based on AKT1 (Hsa)
- angpt1: marker via orthology, IEA based on ANGPT1 (Hsa)
- apc: implicated via orthology, IEA based on Apc (Mmu)
- apex1: implicated via orthology, IEA based on APEX1 (Hsa)
- apoba: implicated via orthology, IEA based on APOB (Hsa)
- apobb.1: implicated via orthology, IEA based on APOB (Hsa)
- apobb.2: implicated via orthology, IEA based on APOB (Hsa)
- aurka: implicated via orthology, IEA based on AURKA (Hsa)
- bard1: implicated via orthology, IEA based on BARD1 (Hsa)
- brca2: implicated, IC (zm00057434Tg) PMID:21483806 | implicated via orthology, IEA based on BRCA2 (Hsa)
- calr: marker via orthology, IEA based on CALR (Hsa)
- calr3a: marker via orthology, IEA based on CALR (Hsa)
- camk2n1a: implicated via orthology, IEA based on CAMK2N1 (Hsa)
- camk2n1b: implicated via orthology, IEA based on CAMK2N1 (Hsa)
- camk2n2a: implicated via orthology, IEA based on CAMK2N1 (Hsa)
- cbsa: implicated via orthology, IEA based on CYS4 (Sce)
- cbsb: implicated via orthology, IEA based on CYS4 (Sce)
- ccn2a: marker via orthology, IEA based on CCN2 (Hsa)
- ccn2b: marker via orthology, IEA based on CCN2 (Hsa)
- ccng1: implicated via orthology, IEA based on CCNG1 (Hsa)
- cd59a: implicated via orthology, IEA based on CD59 (Hsa)
- cd59b: implicated via orthology, IEA based on CD59 (Hsa)
- cd82a: marker via orthology, IEA based on CD82 (Hsa), Cd82 (Rno)
- cd82b (CD82 molecule b): marker via orthology, IEA based on CD82 (Hsa), Cd82 (Rno)
- cd9a: marker via orthology, IEA based on CD9 (Hsa)
- cd9b: marker via orthology, IEA based on CD9 (Hsa)
- cdh1: implicated via orthology, IEA based on CDH1 (Hsa)
- cdh13: implicated via orthology, IEA based on CDH13 (Hsa)
- cldn28: implicated via orthology, IEA based on CLDN4 (Hsa)
- cldn29: implicated via orthology, IEA based on CLDN4 (Hsa)
- cldn30: implicated via orthology, IEA based on CLDN4 (Hsa)
- cldna: implicated via orthology, IEA based on CLDN4 (Hsa)
- cldnb: implicated via orthology, IEA based on CLDN4 (Hsa)
- cldnd: implicated via orthology, IEA based on CLDN4 (Hsa)
- cldne: implicated via orthology, IEA based on CLDN4 (Hsa)
- cldng: implicated via orthology, IEA based on CLDN4 (Hsa)
- comta: implicated via orthology, IEA based on COMT (Hsa) | marker via orthology, IEA based on COMT (Hsa)
- comtb: marker via orthology, IEA based on COMT (Hsa) | implicated via orthology, IEA based on COMT (Hsa)
- crkl: marker via orthology, IEA based on CRKL (Hsa)
- ctnnb1: implicated via orthology, IEA based on CTNNB1 (Hsa), Ctnnb1 (Mmu)
- ctnnb2: implicated via orthology, IEA based on CTNNB1 (Hsa), Ctnnb1 (Mmu)
- cyp19a1a: implicated via orthology, IEA based on CYP19A1 (Hsa)
- cyp19a1b (cytochrome P450 family 19 subfamily A member 1b): implicated via orthology, IEA based on CYP19A1 (Hsa)
- ddr1: marker via orthology, IEA based on DDR1 (Hsa)
- ebag9: marker via orthology, IEA based on EBAG9 (Hsa)
- eef1a2: implicated via orthology, IEA based on EEF1A2 (Hsa)
- efemp2a: marker via orthology, IEA based on EFEMP2 (Hsa)
- efemp2b: marker via orthology, IEA based on EFEMP2 (Hsa)
- egf: marker via orthology, IEA based on EGF (Hsa)
- erbb2 (erb-b2 receptor tyrosine kinase 2): implicated via orthology, IEA based on ERBB2 (Hsa)
- ercc1: marker via orthology, IEA based on ERCC1 (Hsa)
- esr1: marker via orthology, IEA based on Esr1 (Rno)
- f2: marker via orthology, IEA based on F2 (Hsa)
- f7: marker via orthology, IEA based on F7 (Hsa)
- f7i: marker via orthology, IEA based on F7 (Hsa)
- fanca: implicated via orthology, IEA based on FANCA (Hsa)
- fas: marker via orthology, IEA based on FAS (Hsa)
- fgf1a: marker via orthology, IEA based on FGF1 (Hsa)
- fgf1b (fibroblast growth factor 1b): marker via orthology, IEA based on FGF1 (Hsa)
- fgf2: marker via orthology, IEA based on FGF2 (Hsa)
- fgf7: marker via orthology, IEA based on FGF7 (Hsa)
- ghrh (growth hormone releasing hormone): marker via orthology, IEA based on GHRH (Hsa)
- gsta.1: implicated via orthology, IEA based on GSTA1 (Hsa)
- gstp1.1: implicated via orthology, IEA based on GSTP1 (Hsa)
- gstp1.2: implicated via orthology, IEA based on GSTP1 (Hsa)
- hbl1: implicated via orthology, IEA based on MBL2 (Hsa) | marker via orthology, IEA based on MBL2 (Hsa)
- hbl2: marker via orthology, IEA based on MBL2 (Hsa) | implicated via orthology, IEA based on MBL2 (Hsa)
- hbl4: marker via orthology, IEA based on MBL2 (Hsa) | implicated via orthology, IEA based on MBL2 (Hsa)
- hdac3: marker via orthology, IEA based on HDAC3 (Hsa)
- hif1aa: marker via orthology, IEA based on HIF1A (Hsa)
- hif1ab: marker via orthology, IEA based on HIF1A (Hsa)
- hmga2: implicated via orthology, IEA based on HMGA2 (Hsa)
- htra2-10: marker via orthology, IEA based on HTRA2 (Hsa)
- htra2-14: marker via orthology, IEA based on HTRA2 (Hsa)
- htra2-3: marker via orthology, IEA based on HTRA2 (Hsa)
- htra2-4: marker via orthology, IEA based on HTRA2 (Hsa)
- htra2-6: marker via orthology, IEA based on HTRA2 (Hsa)
- htra2-7: marker via orthology, IEA based on HTRA2 (Hsa)
- icam3: marker via orthology, IEA based on ICAM1 (Hsa)
- il10: marker via orthology, IEA based on IL10 (Hsa)
- ilk: marker via orthology, IEA based on ILK (Hsa)
- itga8 (integrin subunit alpha 8): implicated via orthology, IEA based on ITGA8 (Hsa)
- jak1: implicated via orthology, IEA based on JAK1 (Hsa)
- jupa: implicated via orthology, IEA based on JUP (Hsa)
- jupb: implicated via orthology, IEA based on JUP (Hsa)
- lef1: implicated via orthology, IEA based on LEF1 (Hsa)
- ly97.2: implicated via orthology, IEA based on CD59 (Hsa)
- mbl2: implicated via orthology, IEA based on MBL2 (Hsa) | marker via orthology, IEA based on MBL2 (Hsa)
- met: marker via orthology, IEA based on MET (Hsa)
- mhc1uba: implicated via orthology, IEA based on HFE (Hsa)
- mhc1uma: implicated via orthology, IEA based on HFE (Hsa)
- mhc1zba: implicated via orthology, IEA based on HFE (Hsa)
- mhc1zca: implicated via orthology, IEA based on HFE (Hsa)
- mhc1zda: implicated via orthology, IEA based on HFE (Hsa)
- mhc1zea: implicated via orthology, IEA based on HFE (Hsa)
- mhc1zfa: implicated via orthology, IEA based on HFE (Hsa)
- mhc1zja: implicated via orthology, IEA based on HFE (Hsa)
- mre11a: implicated via orthology, IEA based on MRE11 (Sce)
- msh2: implicated via orthology, IEA based on MSH2 (Sce)
- msh6: implicated via orthology, IEA based on MSH6 (Sce)
- mslna: implicated via orthology, IEA based on MSLN (Hsa)
- mslnb: implicated via orthology, IEA based on MSLN (Hsa)
- myo6a: implicated via orthology, IEA based on MYO6 (Hsa)
- myo6b: implicated via orthology, IEA based on MYO6 (Hsa)
- nasp: marker via orthology, IEA based on NASP (Hsa)
- nbn: implicated via orthology, IEA based on NBN (Hsa)
- nme2a: marker via orthology, IEA based on NME2 (Hsa)
- nme2b.1 (NME/NM23 nucleoside diphosphate kinase 2b, tandem duplicate 1): marker via orthology, IEA based on NME1 (Hsa); IEA based on NME1 (Hsa), NME2 (Hsa)
- nme2b.2: marker via orthology, IEA based on NME2 (Hsa)
- nod2: implicated via orthology, IEA based on NOD2 (Hsa)
- nrg1: marker via orthology, IEA based on NRG1 (Hsa)
- ogg1: implicated via orthology, IEA based on OGG1 (Hsa)
- oip5-as1: marker via orthology, IEA based on OIP5-AS1 (Hsa)
- opcml: implicated via orthology, IEA based on OPCML (Hsa)
- ovca2: marker via orthology, IEA based on OVCA2 (Hsa)
- pebp1: marker via orthology, IEA based on PEBP1 (Hsa)
- pecam1a: marker via orthology, IEA based on PECAM1 (Hsa)
- pecam1b: marker via orthology, IEA based on PECAM1 (Hsa)
- pik3ca: implicated via orthology, IEA based on PIK3CA (Hsa), Pik3ca (Mmu)
- pms2: implicated via orthology, IEA based on PMS2 (Hsa)
- pot1: implicated via orthology, IEA based on POT1 (Hsa)
- prkcaa: implicated via orthology, IEA based on PRKCA (Hsa)
- prkcab (protein kinase C, alpha, b): implicated via orthology, IEA based on PRKCA (Hsa)
- prkn: implicated via orthology, IEA based on PRKN (Hsa)
- prss60.3: marker via orthology, IEA based on PRSS8 (Hsa)
- ptena: implicated via orthology, IEA based on PTEN (Hsa)
- ptenb: implicated via orthology, IEA based on PTEN (Hsa)
- ptgs1 (prostaglandin-endoperoxide synthase 1): marker via orthology, IEA based on PTGS1 (Hsa)
- rad51: implicated via orthology, IEA based on RAD51 (Hsa)
- rassf1: implicated via orthology, IEA based on RASSF1 (Hsa)
- rnasel2: marker via orthology, IEA based on ANG (Hsa)
- rnasel3: marker via orthology, IEA based on ANG (Hsa)
- runx3: implicated via orthology, IEA based on RUNX3 (Hsa)
- serpinc1: marker via orthology, IEA based on Serpinc1 (Rno)
- shmt1: marker via orthology, IEA based on SHMT1 (Hsa)
- si:busm1-sl7.7: marker via orthology, IEA based on HTRA2 (Hsa)
- si:ch211-226m16.2: marker via orthology, IEA based on CHI3L1 (Hsa)
- si:dkey-10b15.8: marker via orthology, IEA based on HTRA2 (Hsa)
- si:dkey-30c15.12: implicated via orthology, IEA based on CDH1 (Hsa)
- slco1d1: marker via orthology, IEA based on SLCO1B3 (Hsa)
- slco1e1: marker via orthology, IEA based on SLCO1B3 (Hsa)
- slco1f1: marker via orthology, IEA based on SLCO1B3 (Hsa)
- slco1f2: marker via orthology, IEA based on SLCO1B3 (Hsa)
- smad2: implicated via orthology, IEA based on SMAD2 (Hsa)
- smad4a: implicated via orthology, IEA based on SMAD4 (Hsa)
- smad4b: implicated via orthology, IEA based on SMAD4 (Hsa)
- sod2: implicated via orthology, IEA based on SOD2 (Hsa)
- spint1a: marker via orthology, IEA based on SPINT1 (Hsa)
- spint1b (serine peptidase inhibitor, Kunitz type 1 b): marker via orthology, IEA based on SPINT1 (Hsa)
- stat3: implicated via orthology, IEA based on STAT3 (Hsa)
- tbx3a: marker via orthology, IEA based on TBX3 (Hsa)
- tbx3b: marker via orthology, IEA based on TBX3 (Hsa)
- tfr1a: implicated via orthology, IEA based on TFRC (Hsa)
- tfr1b: implicated via orthology, IEA based on TFRC (Hsa)
- tnfa: marker via orthology, IEA based on TNF (Hsa)
- tnfb (tumor necrosis factor b (TNF superfamily, member 2)): marker via orthology, IEA based on TNF (Hsa)
- tnfrsf1a: marker via orthology, IEA based on TNFRSF1A (Hsa)
- tnfrsf1b: marker via orthology, IEA based on TNFRSF1B (Hsa)
- tsg101a: marker via orthology, IEA based on TSG101 (Hsa)
- tsg101b: marker via orthology, IEA based on TSG101 (Hsa)
- tubb2: implicated via orthology, IEA based on TUB2 (Sce)
- tubb2b: implicated via orthology, IEA based on TUB2 (Sce)
- tubb4ba: implicated via orthology, IEA based on TUB2 (Sce)
- tubb4bb: implicated via orthology, IEA based on TUB2 (Sce)
- tubb4bl: implicated via orthology, IEA based on TUB2 (Sce)
- tubb5 (tubulin, beta 5): implicated via orthology, IEA based on TUB2 (Sce)
- tymp: marker via orthology, IEA based on TYMP (Hsa)
- ube2ia: marker via orthology, IEA based on UBE2I (Hsa)
- ube2ib: marker via orthology, IEA based on UBE2I (Hsa)
- ugt1a4 (UDP glucuronosyltransferase 1 family, polypeptide A4): implicated via orthology, IEA based on UGT1A1 (Hsa)
- ugt1a5: implicated via orthology, IEA based on UGT1A1 (Hsa)
- ugt1a7: implicated via orthology, IEA based on UGT1A1 (Hsa)
- ugt1b1: implicated via orthology, IEA based on UGT1A1 (Hsa)
- ugt1b2: implicated via orthology, IEA based on UGT1A1 (Hsa)
- ugt1b3: implicated via orthology, IEA based on UGT1A1 (Hsa)
- ugt1b4: implicated via orthology, IEA based on UGT1A1 (Hsa)
- ugt1b5: implicated via orthology, IEA based on UGT1A1 (Hsa)
- ugt1b7: implicated via orthology, IEA based on UGT1A1 (Hsa)
- utrn: marker via orthology, IEA based on UTRN (Hsa)
- vegfc: marker via orthology, IEA based on VEGFC (Hsa)
- wrap53: implicated via orthology, IEA based on WRAP53 (Hsa) | marker via orthology, IEA based on WRAP53 (Hsa)
- wwtr1: implicated via orthology, IEA based on yki (Dme)
- yap1: implicated via orthology, IEA based on YAP1 (Hsa), yki (Dme)
- ywhaqa: marker via orthology, IEA based on SFN (Hsa)
- ywhaqb: marker via orthology, IEA based on SFN (Hsa)
- zgc:65894: implicated via orthology, IEA based on TUB2 (Sce)
- zgc:92313: marker via orthology, IEA based on PRSS8 (Hsa)

Further genes annotated to more specific terms (117):
- akap6 (A-kinase anchoring protein 6)
- akt2 (AKT serine/threonine kinase 2)
- amh (anti-Mullerian hormone)
- arhgef10la (Rho guanine nucleotide exchange factor 10 like a)
- arhgef10lb (Rho guanine nucleotide exchange factor 10 like b)
- arid1aa (AT-rich interaction domain 1Aa)
- arid1ab (AT-rich interaction domain 1Ab)
- aspm (assembly factor for spindle microtubules)
- bmp7a (bone morphogenetic protein 7a)
- bmp7b (bone morphogenetic protein 7b)
- brd7 (bromodomain containing 7)
- bsg (basigin)
- cabin1 (calcineurin binding protein 1)
- cap1 (cyclase associated actin cytoskeleton regulatory protein 1)
- cap2 (cyclase associated actin cytoskeleton regulatory protein 2)
- casp6a (caspase 6, apoptosis-related cysteine peptidase a)
- casp6b.1 (caspase 6b.1, apoptosis-related cysteine peptidase)
- casp6b.2 (caspase 6b.2, apoptosis-related cysteine peptidase)
- cav1 (caveolin 1)
- ccnb1 (cyclin B1)
- ccnd1 (cyclin D1)
- ccnd2a (cyclin D2, a)
- ccnd2b (cyclin D2, b)
- ccnd3 (cyclin D3)
- ccne1 (cyclin E1)
- ccr11.1 (chemokine (C-C motif) receptor 11.1)
- ccr2 (C-C motif chemokine receptor 2)
- cd44a (CD44 molecule (IN blood group) a)
- cd44b (CD44 molecule (IN blood group) b)
- cdkn2 (cyclin dependent kinase inhibitor 2)
- cyp24a1 (cytochrome P450 family 24 subfamily A member 1)
- daxx (death domain associated protein)
- dusp1 (dual specificity phosphatase 1)
- edn1 (endothelin 1)
- ehf (ets homologous factor)
- ercc2 (ERCC excision repair 2, TFIIH core complex helicase subunit)
- fancf (FA complementation group F)
- fgfr2 (fibroblast growth factor receptor 2)
- fhit (fragile histidine triad diadenosine triphosphatase)
- foxl2a (forkhead box L2a)
- foxl2b (forkhead box L2b)
- fshr (follicle stimulating hormone receptor)
- fubp1 (far upstream element binding protein 1)
- gstm.1 (glutathione S-transferase mu, tandem duplicate 1)
- gstm.2 (glutathione S-transferase mu tandem duplicate 2)
- gstt1a (glutathione S-transferase theta 1a)
- gstt1b (glutathione S-transferase theta 1b)
- hrasa (HRas proto-oncogene, GTPase a)
- hrasb (HRas proto-oncogene, GTPase b)
- il13 (interleukin 13)
- inha (inhibin subunit alpha)
- kif1b (kinesin family member 1B)
- kiss1 (KiSS-1 metastasis suppressor)
- kita (KIT proto-oncogene, receptor tyrosine kinase a)
- kitb (KIT proto-oncogene, receptor tyrosine kinase b)
- l1cama (L1 cell adhesion molecule, paralog a)
- l1camb (L1 cell adhesion molecule, paralog b)
- letmd1 (LETM1 domain containing 1)
- lhcgr (luteinizing hormone/choriogonadotropin receptor)
- map2k1 (mitogen-activated protein kinase kinase 1)
- map2k4a (mitogen-activated protein kinase kinase 4a)
- map2k4b (mitogen-activated protein kinase kinase 4b)
- map2k6 (mitogen-activated protein kinase kinase 6)
- mgmt (O-6-methylguanine-DNA methyltransferase)
- mmp13a.1 (matrix metallopeptidase 13a, tandem duplicate 1)
- mmp13b (matrix metallopeptidase 13b)
- mt-cyb (cytochrome b, mitochondrial)
- mtus1a (microtubule associated tumor suppressor 1a)
- mtus1b (microtubule associated tumor suppressor 1b)
- ncam1a (neural cell adhesion molecule 1a)
- ncam1b (neural cell adhesion molecule 1b)
- ncoa4 (nuclear receptor coactivator 4)
- nras (NRAS proto-oncogene, GTPase)
- pak1 (p21 protein (Cdc42/Rac)-activated kinase 1)
- palb2 (partner and localizer of BRCA2)
- plk1 (polo-like kinase 1 (Drosophila))
- plk3 (polo-like kinase 3 (Drosophila))
- pou5f3 (POU domain, class 5, transcription factor 3)
- prkci (protein kinase C, iota)
- prkcz (protein kinase C, zeta)
- ptges (prostaglandin E synthase)
- ptgs2a (prostaglandin-endoperoxide synthase 2a)
- ptgs2b (prostaglandin-endoperoxide synthase 2b)
- ptk2aa (protein tyrosine kinase 2aa)
- ptk2ab (protein tyrosine kinase 2ab)
- rad51c (RAD51 paralog C)
- rad51d (RAD51 paralog D)
- rhoaa (ras homolog gene family, member Aa)
- rhoab (ras homolog gene family, member Ab)
- rhoac (ras homolog gene family, member Ac)
- rhoca (ras homolog family member Ca)
- rhocb (ras homolog family member Cb)
- sall4 (spalt-like transcription factor 4)
- sgk1 (serum/glucocorticoid regulated kinase 1)
- si:cabz01093077.1 (si:cabz01093077.1)
- six1a (SIX homeobox 1a)
- six1b (SIX homeobox 1b)
- socs1a (suppressor of cytokine signaling 1a)
- socs1b (suppressor of cytokine signaling 1b)
- socs2 (suppressor of cytokine signaling 2)
- sparc (secreted protein, acidic, cysteine-rich (osteonectin))
- srsf3a (serine and arginine rich splicing factor 3a)
- srsf3b (serine and arginine rich splicing factor 3b)
- st14a (ST14 transmembrane serine protease matriptase a)
- st14b (ST14 transmembrane serine protease matriptase b)
- stk11 (serine/threonine kinase 11)
- tab2 (TGF-beta activated kinase 1 (MAP3K7) binding protein 2)
- timp4.1 (TIMP metallopeptidase inhibitor 4, tandem duplicate 1)
- timp4.2 (TIMP metallopeptidase inhibitor 4, tandem duplicate 2)
- timp4.3 (TIMP metallopeptidase inhibitor 4, tandem duplicate 3)
- tp53 (tumor protein p53)
- vegfaa (vascular endothelial growth factor Aa)
- vegfab (vascular endothelial growth factor Ab)
- vegfd (vascular endothelial growth factor D)
- wt1a (WT1 transcription factor a)
- wt1b (WT1 transcription factor b)
- zgc:55558 (zgc:55558)
